Organism: Homo sapiens
Source: Harmonizome dataset GeneRIF Biological Term Annotations
Set type: biological term
Association: gene-biological term associations from literature-supported statements describing functions of genes
Measurement: association by literature curation

Genes (46):
TLN1, ITGB1, ITGAL, DOCK8, ITGA2, ITGA4, TIAM1, FYB1, ITGAV, WASF2, CIB1, ITGB2, GATA1, DOK1, RAC1, DLC1, ICAM1, SCGB3A1, SRC, ITGAM, VCAM1, VCL, FERMT2, FERMT3, APBB1IP,
CAPN1, TLN2, WAS, PTK2, CTSH, ICAM3, MSN, RAP1A, NFKB1, ITGA2B, ITGB3, SKAP1, PIP5K1C, SLC9A1, SYNM, MMP2, CTSZ, ZAP70, PTGS1, PXN, BCAR1

Gene set: talin
